# chrysin CTD 00001976

Organism: Homo sapiens
Source: Enrichr library DSigDB
Set type: genes related to a drug: targets, kinase assay hits, perturbation signatures and literature links
Resource: http://tanlab.ucdenver.edu/DSigDB/DSigDBv1.0/

Genes (90):
- UGT1A6 (UDP glucuronosyltransferase family 1 member A6)
- TDP1 (tyrosyl-DNA phosphodiesterase 1)
- AR (androgen receptor)
- CYBB (cytochrome b-245 beta chain)
- UGT1A9 (UDP glucuronosyltransferase family 1 member A9)
- TP53 (tumor protein p53)
- SMARCA2 (SWI/SNF related BAF chromatin remodeling complex subunit ATPase 2)
- ARNT (aryl hydrocarbon receptor nuclear translocator)
- CDKN2C (cyclin dependent kinase inhibitor 2C)
- CTNNB1 (catenin beta 1)
- TBK1 (TANK binding kinase 1)
- GADD45B (growth arrest and DNA damage inducible beta)
- ABCC2 (ATP binding cassette subfamily C member 2)
- PSCA (prostate stem cell antigen)
- AKR1B10 (aldo-keto reductase family 1 member B10)
- FBP1 (fructose-bisphosphatase 1)
- VDR (vitamin D receptor)
- SFN (stratifin)
- PPARA (peroxisome proliferator activated receptor alpha)
- CYP2C19 (cytochrome P450 family 2 subfamily C member 19)
- CCNB1 (cyclin B1)
- ABCC3 (ATP binding cassette subfamily C member 3)
- HMOX1 (heme oxygenase 1)
- FADS2 (fatty acid desaturase 2)
- ABCG2 (ATP binding cassette subfamily G member 2 (JR blood group))
- ESR2 (estrogen receptor 2)
- JUN (Jun proto-oncogene, AP-1 transcription factor subunit)
- TFF1 (trefoil factor 1)
- HLA-DRA (major histocompatibility complex, class II, DR alpha)
- CYP2C9 (cytochrome P450 family 2 subfamily C member 9)
- ESR1 (estrogen receptor 1)
- RELA (RELA proto-oncogene, NF-kB subunit)
- SULT1E1 (sulfotransferase family 1E member 1)
- FOS (Fos proto-oncogene, AP-1 transcription factor subunit)
- TP73 (tumor protein p73)
- CASP3 (caspase 3)
- NR1H4 (nuclear receptor subfamily 1 group H member 4)
- NFE2L2 (NFE2 like bZIP transcription factor 2)
- UGT1A8 (UDP glucuronosyltransferase family 1 member A8)
- UGT1A7 (UDP glucuronosyltransferase family 1 member A7)
- ABCB1 (ATP binding cassette subfamily B member 1)
- SC5D (sterol-C5-desaturase)
- IL6 (interleukin 6)
- IL4 (interleukin 4)
- TP53I3 (tumor protein p53 inducible protein 3)
- ABCC5 (ATP binding cassette subfamily C member 5)
- IL1R1 (interleukin 1 receptor type 1)
- BCL2 (BCL2 apoptosis regulator)
- PPARG (peroxisome proliferator activated receptor gamma)
- PTGS2 (prostaglandin-endoperoxide synthase 2)
- TYR (tyrosinase)
- CXCL8 (C-X-C motif chemokine ligand 8)
- STK16 (serine/threonine kinase 16)
- SULT1A1 (sulfotransferase family 1A member 1)
- PLCG1 (phospholipase C gamma 1)
- AKT1 (AKT serine/threonine kinase 1)
- CASP1 (caspase 1)
- ABCC1 (ATP binding cassette subfamily C member 1 (ABCC1 blood group))
- EDN1 (endothelin 1)
- TNFSF10 (TNF superfamily member 10)
- HIF1A (hypoxia inducible factor 1 subunit alpha)
- UGT2B15 (UDP glucuronosyltransferase family 2 member B15)
- CYP1B1 (cytochrome P450 family 1 subfamily B member 1)
- ICAM1 (intercellular adhesion molecule 1)
- IL1B (interleukin 1 beta)
- UGT1A1 (UDP glucuronosyltransferase family 1 member A1)
- CYP1A2 (cytochrome P450 family 1 subfamily A member 2)
- UTRN (utrophin)
- NFKBIA (NFKB inhibitor alpha)
- AHR (aryl hydrocarbon receptor)
- CASP9 (caspase 9)
- CDKN1A (cyclin dependent kinase inhibitor 1A)
- AKR1C4 (aldo-keto reductase family 1 member C4)
- XIAP (X-linked inhibitor of apoptosis)
- CYP3A4 (cytochrome P450 family 3 subfamily A member 4)
- NR1I2 (nuclear receptor subfamily 1 group I member 2)
- NR3C1 (nuclear receptor subfamily 3 group C member 1)
- CASP8 (caspase 8)
- CYP1A1 (cytochrome P450 family 1 subfamily A member 1)
- ALDH1A1 (aldehyde dehydrogenase 1 family member A1)
- SMN1 (survival of motor neuron 1, telomeric)
- CYP19A1 (cytochrome P450 family 19 subfamily A member 1)
- TP63 (tumor protein p63)
- NR0B1 (nuclear receptor subfamily 0 group B member 1)
- SCD (stearoyl-CoA desaturase)
- VCAM1 (vascular cell adhesion molecule 1)
- SMN2 (survival of motor neuron 2, centromeric)
- TNF (tumor necrosis factor)
- UGT1A10 (UDP glucuronosyltransferase family 1 member A10)
- IL15 (interleukin 15)
